PANC0403 PANCREAS
Homo sapiens, Enrichr library Cancer Cell Line Encyclopedia

Set type: genes highly expressed in a cancer cell line relative to other lines
Resource: https://portals.broadinstitute.org/ccle/home

Genes (36):
AFAP1-AS1, ARL4D, BCL2L15, BPIFB6, CCN6, CLDN9, CXCL5, DLG1, ELF5, GALNT5, GASK1A, GRPR, HYAL1, KCNG2, KLK5, KLK6, KLK8, KRT81, LEMD1, LGR6, LINC00208, LOC100133311, METTL27, MMP7, MSLN,
NOXO1, PHACTR3, PPBP, PRSS22, PTK6, SLC15A1, SLC26A9, SPRR3, STRA6, SULT2B1, TDRD1
